# Nr5a2 (nuclear receptor subfamily 5, group A, member 2) (part 2 of 3)

Organism: Mus musculus
Source: UniBind robust binding sites
Method: ChIP-seq peaks with a well-placed motif match, within 1000 bases of a transcription start site; from most of the collection's experiments

Genes with a site, most supported first, continued:
Tlx1, Tlx1os, ENSMUSG00000100417, Gm29594, Btrc, ENSMUSG00000114673, Nolc1, Pitx3, ENSMUSG00000118040, As3mt, Calhm2, Gm19557, Gm10197, Gpam, ENSMUSG00000118099, Gm32492, Atrnl1, Gfra1, Pnliprp1, Gm17150, ENSMUSG00000053117, Cacul1, ENSMUSG00000092655, Eif3a, Prdx3,
Mplkipl1, Gm4242, Fam171a1, Cdnf, Msantd7, Hspa14, Fam107b, Sec61a2, Gm24340, Gm13220, Sfmbt2, Prkcq, Fbh1, Gm37289, Gm37255, Arl5b, Nsun6, Gm13366, Commd3, Otud1, Arhgap21, Gm13357, Psd4, Pnpla7, Tor4a,
Nelfb, Grin1, Sapcd2, Npdc1, Ptgds, Kcnt1, Camsap1, Gpsm1, Gm13358, Snora43, Fam163b, ENSMUSG00000076364, Col5a1, ENSMUSG00000085766, Ppp1r26, Pierce1, ENSMUSG00000083115, Trub2, Dync2i2, Zdhhc12, ENSMUSG00000099041, Phyhd1, Sh3glb2, 9330198N18Rik, Gm32316,
Ntmt1, Prrx2, Ass1, Abl1, Gm13427, LOC139307843, Lamc3, Gm13611, Ciz1, Gm13413, Pip5kl1, ENSMUSG00000075405, St6galnac6, Mir1954, Gm26236, ENSMUSG00000105312, Zbtb34, Fbxw2, Traf1, ENSMUSG00000083533, Gsn, Dab2ip, Gm43760, ENSMUSG00000106994, Gm13474,
Lypd6b, Gm28639, Nr4a2, ENSMUSG00000054181, Gm13580, Cers6, Dync1i2, Cdca7, Gm13664, Scrn3, Cirsr, Hoxd10, Pde11a, Fkbp7, ENSMUSG00000077382, Cnot12, 4930443O20Rik, Celf1, ENSMUSG00000075036, Dgkz, Gm13780, Large2, Mapk8ip1, Gm13807, Gm13889,
Abtb2, Gm13878, ENSMUSG00000081010, Lmo2, Pin1rt1, Qser1, Wt1, Arl14ep, Kif18a, Bdnf, Gm13940, Ryr3, D330050G23Rik, Bub1b, Tmem87a, Ganc, Capn3, Map1a, Ckmt1, Gm14001, Pdia3, Catsper2, Ell3, Golm2, Gm14019,
ENSMUSG00000087767, Duoxa1, Secisbp2l, ENSMUSG00000092918, Blvra, Zfp661, Mrps5, Mal, Mall, Anapc1, Fbln7, Mir6339, Idh3b, ENSMUSG00000082985, Oxt, Avp, Ddrgk1, Slc4a11, ENSMUSG00000087405, Shld1, Gm14209, Gm14210, Slx4ip, Rps19-ps7, Ndufaf5,
Esf1, Xrn2, Foxa2, Thbd, Napb, Cst8, ENSMUSG00000083964, Srxn1, Nrsn2, Gm14158, Defb36, ENSMUSG00000093306, Tpx2, Ccm2l, Kif3b, Nol4l, Bpifb5, Trp53inp2, Acss2, Sack1c, Dlgap4, ENSMUSG00000098755, ENSMUSG00000098750, Dsn1, Blcap,
Actr5, Plcg1, Gm11451, Gtsf1l, Oser1, ENSMUSG00000099632, Gdap1l1, R3hdml, Gm25881, Serinc3, Sys1, Spint4, Spata25, Ncoa5, Slc35h1, Zmynd8, Gm14267, ENSMUSG00000089145, Prex1, Arfgef2, Rnf114, Spata2, Cebpb, Ptpn1, Gm14235,
Kcng1, Atp9a, Gm14260, Gm14258, ENSMUSG00000086970, ENSMUSG00000083793, Mims2, ENSMUSG00000093160, Mir6340, Prelid3b, Phactr3, ENSMUSG00000061897, Cables2, Ntsr1, Dido1, Gid8, Mir124a-3, Birc7, Col20a1, Zbtb46, Uckl1, Tcea2, ENSMUSG00000103848, Gm37616, Gm8955,
Ca2, Mir124-2hg, Gm16093, Pde7a, Hltf, Gm43672, Tnik, Lrriq4, Mfn1, ENSMUSG00000106584, Sox2ot, Gm6639, Ccna2, Rpl31-ps15, Ankrd50, Hspa4l, Pabpc4l, Mir6379, Naa15, Supt20, Gm6394, ENSMUSG00000099052, Gm2756, Gm16129, Gmps,
ENSMUSG00000103513, ENSMUSG00000103718, Il12a, ENSMUSG00000102677, Gm35584, 1110032F04Rik, ENSMUSG00000087848, Platr10, Gask1b, Gucy1a1, Trim2, ENSMUSG00000077517, Sh3d19, Snord73a, Dclk2, Bcan, Iqgap3, 1700113A16Rik, ENSMUSG00000093390, Msto1, Rusc1, Dpm3, ENSMUSG00000086389, Dcst1, Lenep,
She, Tpm3, Gm45477, ENSMUSG00000077085, Rorc, Gm38411, ENSMUSG00000104695, Gm43768, Gm15264, ENSMUSG00000087660, Psmd4, Vps72, Cers2, ENSMUSG00000093424, Gm4349, Gm26361, BC028528, Aph1a, ENSMUSG00000106640, Gm22027, Sv2a, H2bc21, H2ac20, ENSMUSG00000106431, H3c15,
Gm20632, ENSMUSG00000093507, Gm43534, ENSMUSG00000094812, Pex11b, Gm42957, Gm22581, Gm42783, 4930573H18Rik, Gm42819, Trim45, Ptgfrn, Gm42538, Vangl1, Sycp1, Syt6, Gm43387, Gm42699, Gm23077, Wdr77, Gm42890, Atp5pb, Dram2, Cept1, Kcna3,
Gm5279, Kcnc4, Slc6a17, Strip1, ENSMUSG00000078604, Cyb561d1, Gm43099, Extl2, Slc30a7, Gm43191, Frrs1, Palmd, 4930455H04Rik, Gm42929, Gm42777, Gm43568, ENSMUSG00000106562, Gm10959, Gm43006, Ank2, Neurog2, Pitx2, Elovl6, Gm35986, Pla2g12a,
Gm42663, Gm42997, Gm43522, Hadh, Cisd2, Gm15540, Gm43334, ENSMUSG00000077892, Ssx2ip, Ctbs, Rpf1, Nexn, Miga1, Gm43859, ENSMUSG00000089376, Rabggtb, ENSMUSG00000065463, Gm24494, Srsf11, Lrrc40, Gm43362, Gm11780, Bpnt2, Rps11-ps3, Plekhf2,
ENSMUSG00000081884, Gem, ENSMUSG00000092822, Rmdn1, Ttpa, ENSMUSG00000083376, ENSMUSG00000087316, Ankrd6, Platr9, Tzmp1, Topors, Nfx1, ENSMUSG00000087730, ENSMUSG00000087623, Sigmar1, Galt, Unc13b, Sit1, Arhgef39, Ca9, ENSMUSG00000087142, ENSMUSG00000083417, Clta, Gne, Mir5106,
Gm12677, ENSMUSG00000102880, Zcchc7, Grhpr, Frmpd1, Coro2a, Msantd3, Pgap4, ENSMUSG00000083153, Tal2, Zfp462, ENSMUSG00000084144, Gm12530, ENSMUSG00000089286, Ptgr1, Inip, Bspry, Gm11209, 8030451A03Rik, Kdm4c, Gm11266, Ccdc171, Sh3gl2, Saxo1, ENSMUSG00000085108,
Haus6, Gm13273, ENSMUSG00000083377, Elavl2, Mir6402, Caap1, Plaa, Mysm1, ENSMUSG00000086251, Cyp2j6, ENSMUSG00000086096, Gm22100, 0610043K17Rik, C130073F10Rik, Gm12710, Dnai4, Fyb2, Dhcr24, Cyb5rl, Mrpl37, Cdcp2, ENSMUSG00000028612, Podn, Gm23138, Btf3l4,
9630013D21Rik, Tal1, Atpaf1, Nsun4, Lrrc41, Uqcrh, Rad54l, Tmem69, Gpbp1l1, Mutyh, Toe1, Hpdl, Rpl36-ps8, Btbd19, Dynlt4, Rps8, Gm26330, Snord55, Gm12828, B4galt2, Gm12841, Cdc20, Gm12862, Svbp, Gm12957,
ENSMUSG00000094494, Nfyc, Nt5c1a, Gm22154, Macf1, Mir6398, Gm12903, Fhl3, Gm12915, Zc3h12a, Lsm10, Gm12934, Gm12939, Sfpq, Zmym6, Gm22221, Gja4, Gjb5, Zfp362, Gm15904, Azin2, Nhsl3, ENSMUSG00000082468, Bsdc1, Lck,
Gm12971, ENSMUSG00000083368, Oprd1, ENSMUSG00000083757, Gmeb1, ENSMUSG00000077323, Gm28872, Rcc1, Gm17300, Med18, Atp5if1, Gm12999, Smpdl3b, Tmem222, ENSMUSG00000086850, Rps6ka1, Gm12985, Paqr7, Aunip, Mtfr1l, Mir6403, ENSMUSG00000086884, Tex46, Gm12986, Gm22180,
Gm37583, Ldlrad2, Hp1bp3, ENSMUSG00000078519, Gm25280, Otud3, ENSMUSG00000083238, ENSMUSG00000080708, Iffo2, Klhdc7a, Mir2139, ENSMUSG00000095878, Spata21, Fbxo42, ENSMUSG00000103366, Gm13074, Hspb7, Dnajc16, Pdpn, ENSMUSG00000088395, Vps13d, Gm13230, LOC118568704, Gm13238, Zfp933,
Miip, Plod1, ENSMUSG00000094320, Mtor, Tardbp, Kif1b, Tmem274, Gm13071, ENSMUSG00000086949, Gm13067, Thap3, Klhl21, Plekhg5, Gpr153, Chd5, Dffb, Cep104, Lrrc47, Rer1, Morn1, Tmem52, Gnb1, Ssu72, Dvl1, Sdf4,
9430015G10Rik, Gm15730, Cacna2d1, Napepld, Psmc2, Dnajc2, Gm43566, Pus7, Tomm7, Hycc1, Nup42, Drc11l, Smarcd3, ENSMUSG00000089475, Galntl5, Xrcc2, Gm43610, ENSMUSG00000105032, Tyms, Mir1960, Mapre3, Tmem214, Zfp513, Gm42798, Ift172,
Ccdc121, Slc4a1ap, Supt7l, Prr14l, Ywhah, Maea, Tacc3, Nelfa, Nicol1, Gm43458, Rnf4, Slc75a1, Dok7, Sh3tc1, Grpel1, 2210406O10Rik, Tbc1d14, D5Ertd579e, Man2b2, Wfs1, Jakmip1, Fbxl5, Gm43182, Gm42555, Fgfbp1,
Tapt1, Gm42984, Mir6417, Smim20, Gm40304, Cbfa2t2-ps1, Gm15819, Rell1, Gm25608, Gm15823, C030018K13Rik, Chrna9, Rbm47, Gm22929, ENSMUSG00000106706, C330024D21Rik, Gm42737, Cwh43, ENSMUSG00000106900, Srd5a3, Pdcl2, 4930432L08Rik, Mir5098, Gm28434, Gm15710,
Gm20500, Mir1961, Bmp2k, Gm9484, Gm11111, Enoph1, Tmem150cos, Tmem150c, Abraxas1, ENSMUSG00000097877, Gm42915, Gm43421, Btbd8, Gm26692, ENSMUSG00000105421, Gm43592, Mtf2, ENSMUSG00000106028, A430073D23Rik, Gm10416, Gm35315, Ankle2, ENSMUSG00000104970, Gm15788, Lrcol1,
Fbrsl1, Gm42596, Pus1, Gm42778, ENSMUSG00000104538, Grk3, 2900026A02Rik, 1700069L16Rik, Selplg, Ung, Acacb, Trpv4, Ankrd13a, 4930515G01Rik, Gm9936, Acads, Cabp1, Gm13828, Rnf10, Sirt4, Pxn, Rab35, 1110006O24Rik, Gm3786, Gm42550,
Fbxo21, ENSMUSG00000088085, Gm30657, Gm43274, ENSMUSG00000085708, Tbx3os1, Slc8b1, Rita1, Gm42657, Oas1c, Oas1b, ENSMUSG00000092939, Trafd1, Gm42917, Gm42020, Erp29, Acad12, Acad10, Brap, Fam216a, Gpn3, Anapc7, Anapc5, Diablo, Gm49027,
Zcchc8, Pitpnm2, Cdk2ap1, Sbno1, ENSMUSG00000099144, Snrnp35, Rilpl1, Gm43034, Ncor2, Gm43756, Slc15a4, Gm43474, Gm42498, ENSMUSG00000105271, Chchd2, Gm42986, Tpst1, ENSMUSG00000107216, Tmem248, Gm6598, Gm43187, Mir7228, Eif4h, Limk1, ENSMUSG00000107322,
Stx1a, Gm43091, Tmem120a, Ywhag, Ssc4d, ENSMUSG00000086220, ENSMUSG00000098131, Vgf, Ap1s1, Slc12a9, ENSMUSG00000106476, Pop7, 9130604C24Rik, Gm36266, Sap25, Agfg2, Cops6, Prkar1b, Mir339, Micall2, Mafk, ENSMUSG00000104978, Slc29a4, Zdhhc4, ENSMUSG00000089889,
Grid2ip, ENSMUSG00000097287, Ccz1, Ocm, ENSMUSG00000098039, 2900089D17Rik, Gm15708, Tmem130, Zkscan5, Gm25091, Gm23202, Flt3, ENSMUSG00000057157, ENSMUSG00000107037, Alox5ap, Wdr95, Brca2, N4bp2l2, Pds5b, Tfpi2, Sem1, Wnt2, Gm42856, Atp6v1f, Irf5,
Gm43029, Smo, Gm24536, Gm13725, Lrguk, Nup205, Fmc1, Tmem178b, Gm27549, Or2f1b, ENSMUSG00000107853, Zfp783, Zfp777, Krabd3, Gm16630, AI854703, Cycs, 5430402O13Rik, Cbx3, Mir196b, ENSMUSG00000099248, Hottip, ENSMUSG00000099173, ENSMUSG00000099229, ENSMUSG00000081872,
Gm16499, 9130019P16Rik, Wipf3, Ggct, Fam13a, Gprin3, Gm43892, Ccser1, Gm19764, Serbp1, Igkv6-32, Rpia, Gm1070, Rmnd5a, Gm44770, Immt, Atoh8, Mat2a, Gm17034, 2310069B03Rik, Gm37092, Vax2os, ENSMUSG00000098591, Gm15475, ENSMUSG00000081669,
Noto, Smyd5, Cct7, Pradc1, ENSMUSG00000106784, Gm44386, ENSMUSG00000093162, Mxd1, Gmcl1, Gm44036, ENSMUSG00000108120, Copg1, Hmces, Gm26636, Eefsec, Plxna1, Gm20426, Aldh1l1, Tmem43, Chchd4, Grip2, Fgd5, Mrps25, Gm17797, Prickle2,
Suclg2, Tafa4, Gm44044, Mir7661, Gm38167, Edem1, Oxtr, Rad18, ENSMUSG00000094189, ENSMUSG00000095146, Prrt3, Emc3, Fancd2, Tatdn2, Gm26982, Ghrl, Gm44033, ENSMUSG00000107411, Tamm41, Gm18325, Timp4, Efcab12, Tmcc1, Gm18485, Cxcl12,
Ret, Zfp9, Cacna1c, Adipor2, ENSMUSG00000095086, Hdhd5, Pex26, Phc1, 1700063H04Rik, ENSMUSG00000089931, Gm10420, Gm18840, Mir8113, Scnn1a, Tnfrsf1a, Gm29788, ENSMUSG00000106755, Gm42738, ENSMUSG00000076327, Klrb1a, Clec12b, Ybx3, Gm17089, Gpr19, 2810454H06Rik,
Gm44238, Gprc5a, Pbp2, Art4, ENSMUSG00000100707, Gm10400, St8sia1, Bcat1, Irag2, ENSMUSG00000067344, Sspn, Tm7sf3, ENSMUSG00000107964, Smco2, ENSMUSG00000063171, ENSMUSG00000095288, Gm43908, Gm15779, Resf1, Gm6727, Myadm, Gm9567, Mir935, ENSMUSG00000085039, Ptprh,
Gm6855, Brsk1, Kmt5c, Tmem238, Epn1, Rasl2-9, ENSMUSG00000108923, Zfp787, Gm45841, Zfp444, Gm45148, Zfp551, Zscan18, ENSMUSG00000109594, ENSMUSG00000109724, Gm45315, Zscan22, 1810019N24Rik, Dhx34, Fkrp, Dact3, 9330104G04Rik, Gng8, ENSMUSG00000108671, Pnma8b,
Ccdc8, Psg25, Pglyrp1, Mypop, Fbxo46, Opa3, Rtn2, Ercc1, Exoc3l2, Apoc1, Tomm40, Lncob1, Gm16175, Gm44659, Gm16184, Ceacam20, Irgc, Cd177, Gm5893, Arhgef1, Rabac1, Megf8, B3gnt8, Gm45226, Mir3101,
Rab4b, Sptbn4, Map3k10, Zfp850, Eid2, Zfp36, ENSMUSG00000108925, Pak4, Mrps12, Sars2, Hnrnpl, Ech1, Lgals7, Catsperg1, Gm44600, Syne4, Sdhaf1, Etv2, Gapdhs, Gm10640, Gm44837, ENSMUSG00000108507, Zfp536, Ccne1, Zfp619,
Gm17217, Gm6871, Zfp936, Siglecg, Klk1b22, 1700028J19Rik, Gm36864, Gm15517, Mir7053, Myh14, ENSMUSG00000109198, Scaf1, Snord35b, Mir150, ENSMUSG00000110279, Pth2, Dkkl1, Kcna7, Bax, Nucb1, Bcat2, Gm45437, Grwd1, ENSMUSG00000110020, ENSMUSG00000087298,
Tsg101, Herc2, Peg12, Gm27252, Klf13, ENSMUSG00000086232, ENSMUSG00000087834, Fam169b, Gm44888, Gm44535, Gm29683, Nr2f2, Gm44737, ENSMUSG00000108485, Gm45005, Gm10619, ENSMUSG00000108448, Slco3a1, ENSMUSG00000108603, Gm44639, ENSMUSG00000108616, Ap3s2, ENSMUSG00000097699, Gm44950, Zfp710,
Gm44851, ENSMUSG00000091989, Iqgap1, Zfp592, Gm44967, Platr32, Gm20744, 4933406J10Rik, Cfap161, Abhd17c, Arnt2, Vmn2r-ps81, Gm44996, Fzd4, Gm45120, Gm44861, Gm45223, Sytl2, Gm26862, ENSMUSG00000089259, Ndufc2, ENSMUSG00000108405, ENSMUSG00000091496, Map6, Gm26705,
Gdpd5, Tpbgl, ENSMUSG00000097974, Gm15635, Gm17931, Ppme1, C2cd3, Ucp2, ENSMUSG00000109171, Gm45548, Tomt, Lrrc51, Art5, Gm57190, Gm18255, Or55b3, Trim6, Cavin3, Gm45667, Apbb1, Taf10, Gm44773, Ppfibp2, Cyb5r2, Nlrp10,
Ric3, Trim66, Rpl27a, Nrip3, Ipo7, Ampd3, B430319F04Rik, Far1os, Pde3b, 4933406I18Rik, Insc, Gm45084, Gm23229, Itpripl2, ENSMUSG00000109404, Lyrm1, Crym, Uqcrc2, Gm45112, Vwa3a, Gm44661, Scnn1g, Chp2, Gm44663, Rbbp6,
Slc5a11, Nsmce1, Gm30928, Spns1, Nupr1, Coro1a, Gm44856, Doc2a, Ino80e, Gm20650, Kctd13, Gm21984, Sez6l2, Asphd1, Mvp, Prrt2, Zg16, Mylpf, Zfp771, Zfp764, Zfp689, B130055M24Rik, Gm45110, Gm44760, Gm45204,
Fus, Pycard, Cox6a2, ENSMUSG00000093125, ENSMUSG00000109104, Cuzd1, Hmx3, Gm15582, ENSMUSG00000110026, Dhx32, Gm18258, Bnip3, ENSMUSG00000110115, Echs1, Gm45299, Rnh1, Lrrc56, Phrf1, Cdhr5, Cend1, Rplp2, Snora52, Ifitm10, Lsp1, Tspan32os,
Kcnq1ot1, Gm37364, Gm38065, ENSMUSG00000101360, Shank2, Saxo5, Evi5l, Elavl1, Shcbp1, Gm44693, Gm45075, Gm44797, 4833411C07Rik, ENSMUSG00000109291, Ankrd10, Mir7238, Gm45592, ENSMUSG00000109772, Gm45560, Cul4a, Pcid2, Mir7065, Coprs, Gm21769, 6820431F20Rik,
Smim19, Slc20a2, Nkx6-3, Gpat4, ENSMUSG00000103925, Gm30692, Gm44620, ENSMUSG00000109237, Ido1, Plekha2, ENSMUSG00000110148, ENSMUSG00000110110, Plpp5, ENSMUSG00000110127, Lsm1, Bag4, Ash2l, 1700047A11Rik, Plpbp, ENSMUSG00000091154, ENSMUSG00000097776, Rnf122, Ppp2cb, Ubxn8, Gsr,
Lrp13, Slc7a2, B430010I23Rik, Triml2, Fam149a, Ufsp2, Cfap96, Gm45576, ENSMUSG00000064508, 1700061N14Rik, Dctd, 4930518J21Rik, Mfap3l, ENSMUSG00000109930, Gm5350, Cpe, ENSMUSG00000083905, Tma16, Mir7066, Slc25a42, Homer3, Gdf15, Arrdc2, Kcnn1, ENSMUSG00000020887,
Mvb12a, Nxnl1, Mir6769b, Insl3, ENSMUSG00000110438, Fcho1, Zfp961, Rab8a, Gm16091, Hsh2d, Cib3, Med26, Tom1, Gm45822, Gm5353, ENSMUSG00000087750, ENSMUSG00000110057, Gm2253, Smad1, Gm8079, Gm45872, Gm45449, Gm18001, Dnajb1, Gipc1,
Ddx39a, Palm3, Rln3, ENSMUSG00000003812, Mir7070, ENSMUSG00000110386, Dnaja2, Lonp2, Gm27169, Gm53040, ENSMUSG00000055968, Mir7071, Adcy7, Snx20, Gm45428, ENSMUSG00000110138, ENSMUSG00000110216, Gm36670, Gm45505, Slc6a2, Rpl10-ps5, Cpne2, Cx3cl1, Kifc3, Gm31224,
Gm31036, Cngb1, 4933406B17Rik, Gm45762, ENSMUSG00000077125, Tk2, Terb1, Ciao2b, ENSMUSG00000099465, B3gnt9, ENSMUSG00000099127, Fhod1, Slc9a5, Lrrc36, Hsd11b2, Cenpt, Ctrl, Gm16156, Gm27956, Cog8, ENSMUSG00000105131, Vac14, Il34, ENSMUSG00000085068, ENSMUSG00000080396,
Gm53030, Ddx19a, Ddx19b, ENSMUSG00000084808, Gm45712, Mir7076, Cmc2, Cenpn, Kcng4, Klhl36, Gm26971, Gm18709, Mthfsd, Gm26784, ENSMUSG00000097812, Mvd, Mir6396, Acsf3, Gm39271, Gm45743, Ankrd11, 2810013P06Rik, Spg7, Rpl13, ENSMUSG00000064450,
Sult5a1, Chmp1a, Spata33, Spata2l, Fanca, Gm45865, Abcb10, Cog2, Agt, Trim67, 4930567H12Rik, Slc35f3, Coa6, Nrp1, Mir1903, Gm32856, Pdgfd, Arhgap42, Cep57, Fam76b, Or7e177, Gm50491, S1pr2, Ilf3, Mir1946b,
Rgl3, Ecsit, 1810064F22Rik, Gm48478, Zfp599, Gm39307, Matcap2, Bmper, Dpy19l1, ENSMUSG00000097701, ENSMUSG00000106368, Chek1, Gm48716, Slc37a2, Gm48081, Gm47633, Gm47963, Siae, Spa17, Or8d6, Or10s1, Gm48127, Gm48294, ENSMUSG00000111189, ENSMUSG00000064791,
Gm48565, Mir100hg, Mir125b-1, Gm28119, Pou2f3, Oaf, Thy1, C1qtnf5, Gm10686, ENSMUSG00000088028, Slc37a4, Gm26306, Gm47186, ENSMUSG00000060380, Gm30671, Phldb1, Gm48562, Gm47964, Fxyd2, Cep164, ENSMUSG00000074373, Tmprss5, Cfap68, Cul5, Idh3a,
Acsbg1, Crabp1, Ube2q2, Isl2, Cspg4, Cimap1c, ENSMUSG00000111380, ENSMUSG00000111414, Cox5a, Ubl7, Sema7a, Cyp11a1, Mir6385, Tbc1d21, 1700072B07Rik, Insyn1, Rps11-ps1, Gm33180, Tmem202, Hexa, Gm20275, Gm34424, Kif23, Gm10653, Skor1,
2300009A05Rik, Gm16759, Gm36033, Smad6, Gm24289, Dis3l, Igdcc3, Gm55596, Csnk1g1, Tpm1, Bnip2, Gm28731, Gm47233, Fam81a, Gm24615, Sltm, ENSMUSG00000096160, Gm37660, ENSMUSG00000098915, Tex9, ENSMUSG00000104273, Gm27203, Rab27a, Gm5745, Myo5a,
Gm5366, Tmod2, Gm27245, Gm23609, ENSMUSG00000111335, Dppa5a, ENSMUSG00000087052, ENSMUSG00000088908, Gm46146, Hmgn3, Gm29054, Gm28477, ENSMUSG00000100337, Gm20537, ENSMUSG00000094263, Trim43c, ENSMUSG00000096647, Tbc1d2b, ENSMUSG00000056418, Rnf7, ENSMUSG00000101615, Nmnat3, ENSMUSG00000098939, ENSMUSG00000102458, Dbr1,
Stag1, Gm37553, ENSMUSG00000103026, ENSMUSG00000099491, Gm36957, Amotl2, Trf, Cdv3, 5830418P13Rik, Gm47328, Gm37649, Gm38032, Tmem108, Gm5372, Rrp9, Iqcf6, AA543401, Mapkapk3, Cish, Gm17040, Gm17118, Lsmem2, Slc38a3, Gm37436, Inka1,
ENSMUSG00000088955, Cdhr4, Rnf123, Mst1, Mir7088, ENSMUSG00000103658, Bsn, Gm37230, Gm37247, Nicn1, Gm37475, Usp19, Gm38366, Gm49209, ENSMUSG00000095798, Ip6k2, Uqcrc1, Shisa5, Nme6, ENSMUSG00000070282, Map4, Dhx30, Gm42763, Myl3, Cripto,
Mlh1, Epm2aip1, Gm43236, Ccr4, ENSMUSG00000097821, Cmtm7, ENSMUSG00000052724, Osbpl10, Azi2, Gm47289, Xylb, Scn5a, Gm47043, Gm49427, Ccr8, Slc25a38, Mobp, Gm47068, Ulk4, ENSMUSG00000110863, Cck, Nktr, Zbtb47, ENSMUSG00000097820, Ccdc13,
9530059O14Rik, Tcaim, Tmem42, Gm9856, Gm49323, ENSMUSG00000110834, Syp, ENSMUSG00000068243, Gm14820, Gm14493, AA414768, Uba1, Mir5617, Slc25a43, Sowahd, ENSMUSG00000087390, ENSMUSG00000093206, ENSMUSG00000089443, Ccdc160, Zic3, Prrg3, Slc6a8, Arhgap4, Flna, Plxna3,
Gm25520, Pcyt1b, Gm6987, ENSMUSG00000073051, Foxo4, ENSMUSG00000093428, Phka1, Hdx, Trmt2b, Gla, ENSMUSG00000081349, Nxt2, Gm8199, Apex2, Gm15161, Kdm5c, Rs1, Piga, ENSMUSG00000087677, Msl3, Gm6123, Tcea1, Rgs20, Rb1cc1, ENSMUSG00000090031,
Gm38372, Prex2, Lactb2, Sbspon, Gm28065, Gm28287, Gm38224, Gm16329, ENSMUSG00000085507, Gm16328, Gm7784, Gm18776, Gm37522, Phf3, Ptp4a1, Dst, Gm26788, Prss40, Gm37127, Gm37335, Lman2l, Gm38033, Gm42417, Sema4c, ENSMUSG00000087589,
Actr1b, Gm33533, ENSMUSG00000104365, Creg2, Rfx8, 1700066B17Rik, Il1r1, ENSMUSG00000099576, Ecrg4, Gm8326, Gm29325, Gm29453, Myo1b, Stat4, Gls, Hibch, Gm18800, Gm24251, Ccdc150, Mars2, Satb2, Spats2l, Kctd18, Aox3, Flacc1,
Stradb, Trak2, Tmem237, ENSMUSG00000097573, Cdk15, Gm38125, Gm15464, Zdbf2, ENSMUSG00000087561, Plekhm3, Idh1, Map2, Acadl, Gm29186, ENSMUSG00000100444, Rufy4, Ctdsp1, Cyp27a1, Gm16582, Ihh, Gm37744, A630095N17Rik, Resp18, Dnpep, Slc4a3,
Gm15182, Gm28385, Sgpp2, ENSMUSG00000100562, Serpine2, Gm6189, Rhbdd1, Col4a4, Col4a3, Mff, ENSMUSG00000097564, ENSMUSG00000100432, Gm29518, Cab39, Psmd1, Pde6d, Cops7b, Ecel1, Ngef, Neu2, Ugt1a6b, Ugt1a6a, Hjurp, Arl4c, ENSMUSG00000102009,
Gm37521, Gm28199, Gm19085, ENSMUSG00000101705, Twist2, Or9s14, Cops9, Otos, Ankmy1, ENSMUSG00000100021, Aqp12, Mab21l4, Sned1, Mterf4, Gm28535, Gm37250, ENSMUSG00000101952, Atg4b, Macir, Gm53038, ENSMUSG00000096085, Zcchc2, Gm7160, Gm38235, Serpinb5,
Gm8080, Serpinb3d, Tsn, Nifk, Clasp1, Epb41l5, ENSMUSG00000090277, Ptpn4, Tmem177, Cfap221, Mcm6, Gm28857, Ctse, Slc45a3, Gm29103, Lemd1, Gm7241, ENSMUSG00000106377, Ppp1r15b, ENSMUSG00000116158, Mir6903, Btg2, Gm38140, Platr1, Gm26783,
Ppp1r12b, Ptprv, Arl8a, ENSMUSG00000087721, Nav1, ENSMUSG00000054412, Csrp1, Tnni1, Tnnt2, Tmem9, Ascl5, Gm37759, Gm26568, Camsap2, Kif14, ENSMUSG00000097448, Gm19891, ENSMUSG00000096851, ENSMUSG00000097426, ENSMUSG00000102095, Gm29072, Tsen15, Rgl1, Ncf2, ENSMUSG00000079138,
Lamc1, Rgs8, ENSMUSG00000102404, Glul, Teddm2, Mir8114, Gm5532, ENSMUSG00000102837, Gm28693, Sec16b, Gm23528, Gm37809, Serpinc1, Gm5049, Fasl, Slc19a2, Sft2d2, Uap1, Gm37748, Fcgr3, Tomm40l, B4galt3, Usp21, Tstd1, Gm37450,
Gm37950, Cfap45, 4933439K11Rik, Gm24817, Or10j2, Gm36992, Gm37280, Gm16564, Gm37267, ENSMUSG00000104202, Gm18036, Gm17967, ENSMUSG00000081214, Cnih3, Gm38359, Gm37258, Gm37177, Gm17968, 1700047M11Rik, Hhipl2, ENSMUSG00000103451, Gm34882, 5033404E19Rik, Gm3809, Gm37422,
ENSMUSG00000097845, ENSMUSG00000088461, Nenf, Ppp2r5a, Lpgat1, 1700034H15Rik, Rcor3, Sertad4, Gm15867, Gm2367, ENSMUSG00000089683, Lamb3, Mthfd1l, Zbtb2, Ccdc170, Esr1, Cnksr3, Gm6150, 4930567K20Rik, Gm23044, Ltv1, ENSMUSG00000096790, Adgrg6, ENSMUSG00000111888, Ccdc28a,
ENSMUSG00000096977, ENSMUSG00000110737, 4930405J17Rik, ENSMUSG00000092051, Aldh8a1, ENSMUSG00000097107, ENSMUSG00000097352, Taar2, Gm40614, Med23, Gm47924, ENSMUSG00000112803, Gm9767, Tmem200a, Arhgap18, Gm47696, Rnf146, Gm30698, Gm48233, Ncoa7, Gm47911, Gm16210, Mfsd4b3-ps, Ostm1, Sobp,
9030612E09Rik, ENSMUSG00000094955, F930017D23Rik, Gm47927, 1700027J07Rik, ENSMUSG00000098409, Gm6627, Gm26741, ENSMUSG00000112376, Ccdc138, Mcu, Gm7413, Dnajb12, Vsir, Unc5b, Pcbd1, Gm5424, Ddx21, Gm47257, Dna2, ENSMUSG00000048185, Jmjd1c, 4930545H06Rik, Gm47211, Mrln,
Bicc1, Gm20609, Zwint, Gm37438, Rsph14, Gm48148, Gstt4, Mcm3ap, Ybey, Lss, Col6a1, Pcbp3, Gm10787, Sumo3, Gm49325, Gm18119, Krtap10-4, Trappc10, ENSMUSG00000112842, Or10b1, Gm30400, Gm47015, Cdc34, Fstl3, Misp,
Med16, ENSMUSG00000095023, Stk11, Dazap1, Rps15, Apc2, Adamtsl5, Gm15124, Gm15123, ENSMUSG00000084658, Rexo1, Sf3a2, Plekhj1, Gng7, Zbtb7a, Eef2, Tektip1, Smim24, Gm16104, Celf5, ENSMUSG00000076228, Gm16106, Nfyb, 4930463O16Rik, ENSMUSG00000111478,
ENSMUSG00000097309, Rfx4, Mterf2, Abtb3, Rtcb, Gm15990, Gm15344, Gm49358, Pah, Ano4, Gm47591, Apaf1, Ikbip, Gm4792, Cep83, Cep83os, Gm29684, Gm47600, Nudt4, Gm47719, Gm47718, Gm33981, 4930556N09Rik, ENSMUSG00000112647, ENSMUSG00000111923,
ENSMUSG00000095539, Gm35533, Cep290, Tmtc3, Gm15666, Gm23105, 9230102K24Rik, Gm30262, Gm47524, Tph2, Gm48903, Slc35e3, 4933411E08Rik, Saxo6, Gm4065, Hmga2, ENSMUSG00000112757, Tbc1d30, Kics2, 1700025K04Rik, Mir26a-2, Ctdsp2, Avil, Cdk4, Os9,
Dctn2, ENSMUSG00000087163, Rdh7, Prim1, Baz2a, Timeless, Gm23241, Cs, Mir6915, Zc3h10, Rpl41, Or6c70, ENSMUSG00000084211, Gm11953, Gal3st1, Sec14l3, Sf3a1, Ccdc157, Nf2, Nipsnap1, Gm11962, Gm11963, Ykt6, Gm11969, Adcy1,
Zpbp, ENSMUSG00000086584, Gm12036, Commd1, Bcl11a, ENSMUSG00000085167, Gm10466, Fancl, ENSMUSG00000081658, Ccdc85a, Efemp1, ENSMUSG00000081575, Nprl3, Fbxw11, Gm12117, Gabrp, 4930403D09Rik, Spdl1, Mir218-2, Mat2b, Lsm11, Timd2, Or2y17, Or2y11, Flt4,
ENSMUSG00000092894, Maml1, Mir804, Gm39822, Gm26061, Ppp2ca, ENSMUSG00000093006, Skp1, ENSMUSG00000086395, ENSMUSG00000049427, ENSMUSG00000085718, Kif3a, A430108G06Rik, Acsl6, Gm12224, Tnip1, Ccdc69, ENSMUSG00000044751, Fat2, ENSMUSG00000081749, Gm12242, Mfap3, ENSMUSG00000084223, ENSMUSG00000089280, Lypd8l,
Or5af2, Rnf187, Gjc2, ENSMUSG00000072898, Nt5m, ENSMUSG00000085551, ENSMUSG00000098502, Rai1, Gm12617, Map2k3, Map2k3os, Usp22, Gm12276, ENSMUSG00000077457, ENSMUSG00000085762, Adprm, Sco1, Gas7, Pik3r6, Rnf227, ENSMUSG00000098432, Efnb3, Mpdu1, Mir1934, Tnfsf13,
Tnfsfm13, Chrnb1, Spem1, Ctdnep1, ENSMUSG00000105100, Gm21988, Rnasek, Alox12, Pelp1, Mir7115, Mink1, ENSMUSG00000093858, Rpl23a-ps2, ENSMUSG00000084139, Derl2, Mis12, Gm48818, Slc13a5, ENSMUSG00000086951, Mir6338, Ankfy1, 4732414G09Rik, Aspa, Or1e25, ENSMUSG00000093164,
Mettl16, Myo1c, Rph3al, Liat1, ENSMUSG00000087398, Dhrs13, Dhrs13os, Nek8, Tlcd1, Rpl23a, ENSMUSG00000065676, Bltp2, Pigs, Unc119, Poldip2, Vma12, Nos2, Wsb1, Gm11198, Gm23293, ENSMUSG00000086474, Crlf3, Atad5, ENSMUSG00000081828, 1700020L24Rik,
Acaca, Appbp2, Appbp2os, Tbx4, Cltc, Gdpd1, Ska2, ENSMUSG00000096205, ENSMUSG00000085972, Mir142b, Mir142, Or4d1, Gm11493, Gm23507, Scpep1os, Scpep1, Coil, Dgke, ENSMUSG00000089485, LOC118567951, LOC108167922, B230206L02Rik, Ankrd40cl, Abcc3, Rsad1,
Mrpl27, Eme1, Gm11545, ENSMUSG00000089404, Itga3, Gm11514, Snf8, Gm22423, Calcoco2, Skap1, ENSMUSG00000075586, Cbx1, Scrn2, Npepps, Gm11592, Arhgap23, ENSMUSG00000098813, Fbxo47, Stac2, Med1, Ppp1r1b, Tcap, ENSMUSG00000077285, Krtap2-21, Gm52961,
Dnajc7, Nkiras2, Stat5a, Ccr10, Gm28156, G6pc1, Ifi35, Brca1, Dhx8, Rpl27-ps2, Asb16, Ubtf, Gjc1, Eftud2, Dnaaf19, Rprml, Arf2, Gm25362, ENSMUSG00000081965, Smarcd2, Snord104, Gm22711, ENSMUSG00000105884, Kpna2, Pitpnc1,
Gm11716, Rgs9, Gm22378, Map2k6, Cd300ld, Rab37, Cd300lf, Nat9, Slc38a12, ENSMUSG00000085072, Nt5c, Jpt1, Gm11703, Caskin2, ENSMUSG00000087064, Gm11742, Rhbdf2, Prcd, St6galnac1, ENSMUSG00000086902, ENSMUSG00000088529, Mir6516, Gm16045, Gm11734, ENSMUSG00000054418,
Tmc6, Gm11724, 6030468B19Rik, Dnah17, C1qtnf1, Card14, Chmp6, ENSMUSG00000043993, Fscn2, Oxld1, Ccdc137, Notum, Gm17178, Dcxr, Ccdc57, Gm28192, Kif3c, Gm48001, Dnajc27, Gm48610, ENSMUSG00000073233, Gm32828, Gm48075, ENSMUSG00000097627, Gm48291,
Odc1, Gm22748, ENSMUSG00000113956, Gm48525, Asap2, Gm22766, Gm48896, Gm9318, Mboat2, 2900060N12Rik, ENSMUSG00000113616, Adi1, Mir6937, Dus4l, Cog5, Gm18025, Sostdc1, Gm18954, Dnajb9, Mir5627, ENSMUSG00000112795, Gm47096, Nrcam, Gm48517, Foxg1,
Gm34304, ENSMUSG00000112926, 1700031P21Rik, Gm40884, Eapp, ENSMUSG00000096349, Snx6, Mettl28, Srp54a, Ralgapa1, ENSMUSG00000046747, ENSMUSG00000092949, Pax9, Slc25a21, Sec23a, Gemin2, Gm22973, Klhl28, Togaram1, Fkbp3, Fancm, Mis18bp1, ENSMUSG00000113228, Rpl10l, Mdga2,
Gm7868, Dnaaf2, Klhdc2, 5830428M24Rik, Cdkl1, ENSMUSG00000020992, Gm18030, Gm6316, Gm48847, ENSMUSG00000114005, Daam1, Ppm1a, 4930447C04Rik, Trmt5, Slc38a6, Syt16, Wdr89, Akap5, ENSMUSG00000112096, Zbtb25, ENSMUSG00000077791, 9230116L04Rik, Gm17195, ENSMUSG00000112545, Gm47765,
ENSMUSG00000112421, S2bpcox16, Synj2bp, Gm17191, ENSMUSG00000091947, Gm47666, Acot2, Acot1, Acot3, Gm40474, ENSMUSG00000113776, Mideas, ENSMUSG00000093629, Tgfb3, Gm22004, ENSMUSG00000091942, ENSMUSG00000088403, ENSMUSG00000113555, Tmem63c, Sptlc2, ENSMUSG00000064938, Gm29362, Mir3068, Eif1ad8, Gm48642,
Gm25776, Gm40598, ENSMUSG00000113927, Ptpn21, ENSMUSG00000093419, Gm47138, Calm1, Cpsf2, Ndufb1, Unc79, ENSMUSG00000105998, Fam181a, Gm29508, Gm56487, ENSMUSG00000083861, ENSMUSG00000090607, Slc25a47, Wdr25, Gm34667, Mir1247, Dio3os, 1700001K19Rik, 6030440G07Rik, Gm48631, Gm48632,
Gm48286, Ppp1r13b, 5033406O09Rik, Cdca4, Gm43310, Ighv2-2, ENSMUSG00000102524, ENSMUSG00000105438, ENSMUSG00000102678, ENSMUSG00000106077, ENSMUSG00000106420, ENSMUSG00000101814, Itgb8, ENSMUSG00000096107, Tasor2, ENSMUSG00000088475, Calml3, Calm5, Gm46401, Chrm3, Gm47405, Gm47487, Gm47493, Gm47323, Lgals8,
AW209491, Gm48621, Trgv1, Zkscan3, H2ac13, H2bc13, ENSMUSG00000105014, H2ac14-ps, ENSMUSG00000105238, H2bc14, ENSMUSG00000085331, H1f5, H2bc12, H2ac12, ENSMUSG00000104608, H2bc11, H2ac11, ENSMUSG00000105433, Btn2a2, H3c8, H3c6, ENSMUSG00000088030, H3c2, H3c1, ENSMUSG00000085603,
Armh2, Dcdc2a, Nrsn1, Gm11365, E2f3, Uqcrfs1, Gm22330, Foxc1, Gmds, ENSMUSG00000113965, Serpinb1a, Serpinb1-ps1, Serpinb9, 1110046J04Rik, Gm47076, ENSMUSG00000114251, Gm48767, ENSMUSG00000114851, ENSMUSG00000100022, ENSMUSG00000114828, Gm49351, Gm47991, Txndc5, Gm48188, Pak1ip1,
A730081D07Rik, Hivep1, Sirt5, Rnf182, Gm33958, Gm34276, Gm47460, ENSMUSG00000113987, Stmnd1, 4931429P17Rik, ENSMUSG00000097375, Gm37238, Wnk2, Fgd3, Nxnl2, Gm47554, Gm32834, Gm22806, Auh, Sncb, Lman2, Caml, Cxcl14, Gm22777, Gm48357,
Qng1, 4930455J16Rik, Gm47947, 4930528D03Rik, ENSMUSG00000080668, Gm48500, ENSMUSG00000114452, 4930486L24Rik, Gm3325, ENSMUSG00000074868, ENSMUSG00000113690, Gm3604, ENSMUSG00000095876, ENSMUSG00000076246, Zfp935, ENSMUSG00000113428, Zfp1008, ENSMUSG00000095020, ENSMUSG00000096098, ENSMUSG00000113257, Fancc, Ptch1, Fam240b, Gm4810, Zfp87,
Gm26965, Gm9625, BC048507, Tent4a, Gm36529, 8030423J24Rik, Slc6a3, Tert, ENSMUSG00000095943, Sdha, Ccdc127, Lrrc14b, Cast, Gm8278, ENSMUSG00000114522, Gm48568, Adgrv1, Cetn3, Mir9-2, ENSMUSG00000102969, Cox7c, Gm22778, Ckmt2, Gm6109, Jmy,
Bhmt, ENSMUSG00000114174, Gm48287, Gm48712, Gm48730, Polk, Gm48133, Gm48579, 5330416C01Rik, Btf3, Gm9828, ENSMUSG00000051723, Ccnb1, Gm29502, ENSMUSG00000104214, Gm47851, Ppwd1, Cenpk, Cwc27, Srek1ip1, Rgs7bp, Htr1a, Mir1904, Setd9-ps, Mtrex
